# Rhegmatogenous retinal detachment

Organism: Homo sapiens
Source: DisGeNET, all sources
Class: Disease or Syndrome

Score 0.1 to 0.3 (2):
- COL2A1 (collagen type II alpha 1 chain)
- CERS2 (ceramide synthase 2)

Score below 0.1, mostly text-mined (45):
IL6, PVR, VEGFA, BAX, BCL2, CXCL1, LOX, PLXNA2, TGFB2, TNF, FZD4, ALDOA, APOA1, SERPINC1, CAPN5, CALCR, CALR, CASP3, DCN, ENO2, F2, HIF1A, IL1A, IL1B, CXCL8,
IL10, NDP, SERPINE1, PGK1, RBP4, RPE, CCL2, SLC2A1, SLC6A8, TGFB1, TIMP1, VIM, CCL26, SETD2, IMPACT, MTFMT, PIWIL4, MIR148A, MYP10, LOC112694756

UMLS: C0271055
